# L-aspartate transmembrane transport

Organism: Bos taurus
Source: Gene Ontology annotations
Aspect: biological process
Evidence codes: IEA electronic annotation; IGI genetic interaction

The directed movement of L-aspartate across a membrane by means of some agent such as a transporter or a pore.

Genes annotated directly (2):
- SLC1A1 (solute carrier family 1 member 1): involved in, IGI with UniProtKB:A0A3Q1LFK0, UniProtKB:A0A3Q1M3C0, UniProtKB:A0A3Q1MR13, UniProtKB:A0A3Q1MV72 PMID:22392649; IEA
- SLC1A3 (solute carrier family 1 member 3): involved in, IGI with UniProtKB:A0A3Q1LFK0, UniProtKB:A0A3Q1M3C0, UniProtKB:A0A3Q1MR13, UniProtKB:A0A3Q1MV72 PMID:22392649; IEA

Genes annotated directly: involved in, IEA (8):
- SLC1A2 (solute carrier family 1 member 2)
- SLC1A4 (solute carrier family 1 member 4)
- SLC1A6 (solute carrier family 1 member 6)
- SLC1A7 (solute carrier family 1 member 7)
- SLC25A12 (solute carrier family 25 member 12)
- SLC25A13 (solute carrier family 25 member 13)
- SLC25A22 (solute carrier family 25 member 22)
- UCP2 (uncoupling protein 2)

Further genes annotated to more specific terms (1):
- SLC1A5 (solute carrier family 1 member 5)

Identifier: GO:0070778
Parent terms: is a aspartate transmembrane transport; is a L-alpha-amino acid transmembrane transport
Child terms with annotated genes: L-aspartate import across plasma membrane (3)
